Set: pgk1
Organism: Homo sapiens
Source: Harmonizome dataset GeneRIF Biological Term Annotations
Set type: biological term
Association: gene-biological term associations from literature-supported statements describing functions of genes
Measurement: association by literature curation
phosphoglycerate kinase 1. The protein encoded by this gene is a glycolytic enzyme that catalyzes the conversion of 1,3-diphosphoglycerate to 3-phosphoglycerate. The encoded protein may also act as a cofactor for polymerase alpha. Additionally, this protein is secreted by tumor cells where it participates in angiogenesis by functioning to reduce disulfide bonds in the serine protease, plasmin, which consequently leads to the release of the tumor blood vessel inhibitor angiostatin. The encoded protein has been identified as a moonlighting protein based on its ability to perform mechanistically distinct functions. Deficiency of the enzyme is associated with a wide range of clinical phenotypes hemolytic anemia and neurological impairment. Pseudogenes of this gene have been defined on chromosomes 19, 21 and the X chromosome. [provided by RefSeq, Jan 2014] (NCBI Entrez Gene Database, 5230)

Genes (6):
- PRKCZ (protein kinase C zeta)
- PKM (pyruvate kinase M1/2)
- CXCR4 (C-X-C motif chemokine receptor 4)
- CTNNB1 (catenin beta 1)
- PPARG (peroxisome proliferator activated receptor gamma)
- PGK1 (phosphoglycerate kinase 1)
